Organism: Caenorhabditis elegans
Source: Gene Ontology annotations
Aspect: molecular function
Evidence codes: IDA direct assay

Genes annotated directly (3):
- lec-10 (Galectin): enables, IDA PMID:19635802
- lec-8 (putative galaptin lec-8): enables, IDA PMID:19635802
- lec-9 (Galectin): enables, IDA PMID:19635802

Further genes annotated to more specific terms (1):
- manf-1 (Mesencephalic astrocyte-derived neurotrophic factor homolog)

GO term: glycolipid binding
Binding to a glycolipid, any compound containing one or more monosaccharide residues bound by a glycosidic linkage to a hydrophobic group such as an acylglycerol, a sphingoid, a ceramide (N-acylsphingoid) or a prenyl phosphate.
Identifier: GO:0051861
Parent terms: is a lipid binding; is a carbohydrate derivative binding
Child terms with annotated genes: sulfatide binding (1)
